metanephric epithelium development
Gallus gallus, Gene Ontology annotations

The process whose specific outcome is the progression of an epithelium in the metanephros over time, from its formation to the mature structure. An epithelium is a tissue that covers the internal or external surfaces of an anatomical structure.

Identifier: GO:0072207
Parent terms: is a kidney epithelium development; part of metanephros development
Child terms with annotated genes: metanephric tubule development (7); metanephric nephron epithelium development (8)
Aspect: biological process
Evidence codes: IEA electronic annotation

Genes annotated directly (3):
- OSR1 (odd-skipped related transciption factor 1): involved in, IEA
- PAX2 (paired box 2): involved in, IEA
- WT1 (Wilms tumor 1): involved in, IEA

Further genes annotated to more specific terms (8):
AQP1, FGF2, HES1, LGR4, NPHS2, PKD1, POU3F3, SOX9
